# SMN-Sm protein complex

Organism: Saccharomyces cerevisiae S288C
Source: Gene Ontology annotations
Aspect: cellular component
Evidence codes: IBA biological aspect of ancestor

A protein complex formed by the association of several methylated Sm proteins with the SMN complex; the latter contains the survival motor neuron (SMN) protein and at least eight additional integral components, including the Gemin2-8 and unrip proteins; additional proteins, including galectin-1 and galectin-3, are also found in the SMN-SM complex. The SMN-Sm complex is involved in spliceosomal snRNP assembly in the cytoplasm.

Genes annotated directly (3):
- SMD1 (mRNA splicing protein SMD1): part of, IBA
- SMD3 (mRNA splicing protein SMD3): part of, IBA
- SMX2 (mRNA splicing protein SMX2): part of, IBA

Identifier: GO:0034719
Parent terms: is a Sm-like protein family complex; part of cytoplasm
